GO term: lipoate biosynthetic process
Species: Candidozyma auris
Database: Gene Ontology annotations
Description: The chemical reactions and pathways resulting in the formation of lipoate, 1,2-dithiolane-3-pentanoate, the anion derived from lipoic acid.
Identifier: GO:0009107
Synonyms: lipoate anabolism; lipoate biosynthesis; lipoate formation; lipoate synthesis; lipoic acid anabolism; lipoic acid biosynthesis
Parent terms: is a fatty acid biosynthetic process; is a lipoate metabolic process; is a sulfur compound biosynthetic process
Aspect: biological process
Evidence codes: IEA electronic annotation

Genes annotated directly (3):
- CJI97_000624: acts upstream of or within, IEA
- CJI97_001182: acts upstream of or within, IEA
- B9J08_001422: acts upstream of or within, IEA
